Organism: Homo sapiens
Source: Harmonizome dataset TargetScan Predicted Conserved microRNA Targets
Set type: microRNA
Association: target gene-microRNA associations predicted using conserved miRNA seed sequences
Measurement: association by computational motif search

Genes (14):
IGFBP5, CBARP, TMEM63B, LRP3, SUN2, VPS37D, GRIN2D, SBF1, H1-10, DCHS1, CSMD2, PPP1R9B, SCRT2, SOX12

Set: hsa-miR-4508
Link: http://www.targetscan.org/cgi-bin/targetscan/vert_70/targetscan.cgi?mirg=hsa-miR-4508
